# Familial platelet disorder with associated myeloid malignancy

Organism: Homo sapiens
Source: Orphanet rare diseases and associated genes

A rare, genetic, constitutional thrombocytopenia disease characterized by mild to moderate thrombocytopenia, abnormal platelet function and a propensity to develop hematological malignancies, mainly of myeloid origin.

Associated genes (1):
- RUNX1 (RUNX family transcription factor 1): disease-causing germline mutation(s), PMID:30600763

Identifier: ORPHA:71290
Parent terms: is a Inherited hematologic cancer-predisposing syndrome; is a Dense granule disease; is a Isolated constitutional thrombocytopenia
